ventral spinal cord interneuron differentiation
Danio rerio, Gene Ontology annotations

The process in which neuroepithelial cells in the neural tube acquire specialized structural and/or functional features of ventral spinal cord interneurons. Ventral spinal cord interneurons are cells located in the ventral portion of the spinal cord that transmit signals between sensory and motor neurons and are required for reflexive responses. Differentiation includes the processes involved in commitment of a cell to a specific fate.

Identifier: GO:0021514
Parent terms: is a cell differentiation in spinal cord; is a central nervous system neuron differentiation; part of ventral spinal cord development
Child terms with annotated genes: ventral spinal cord interneuron fate commitment (7)
Aspect: biological process
Evidence codes: IEA electronic annotation; IGI genetic interaction; IMP mutant phenotype

Genes annotated directly (13):
- dla (deltaA): acts upstream of or within, IGI with dlc PMID:24768892; IGI with dlc, dld PMID:24768892; IGI with dll4 PMID:24768892; IGI with dld PMID:24768892; 1 more | involved in, IEA
- dlc (deltaC): acts upstream of or within, IGI with dla PMID:24768892; IGI with dla, dld PMID:24768892
- dld (deltaD): acts upstream of or within, IGI with dlc, dla PMID:24768892; IGI with dla PMID:24768892; IMP PMID:24768892 | involved in, IEA
- drd4a (dopamine receptor D4a): acts upstream of or within, IMP PMID:23707737
- gata2a (GATA binding protein 2a): acts upstream of or within, IMP PMID:20610488
- gata3 (GATA binding protein 3): acts upstream of or within, IMP PMID:20610488
- mib1 (MIB E3 ubiquitin protein ligase 1): acts upstream of or within, IMP PMID:18680739; IMP PMID:24768892
- nkx2-9 (NK2 homeobox 9): acts upstream of or within, IGI with ZFIN:ZDB-MRPHLNO-080321-2, ZFIN:ZDB-MRPHLNO-100811-3 PMID:20610488; IGI with ZFIN:ZDB-MRPHLNO-080321-2, ZFIN:ZDB-MRPHLNO-100811-3, ZFIN:ZDB-MRPHLNO-100901-1 PMID:20610488; IGI with ZFIN:ZDB-MRPHLNO-100811-3, ZFIN:ZDB-MRPHLNO-100901-1 PMID:20610488; IMP PMID:20610488
- nkx2.2a (NK2 homeobox 2a): acts upstream of or within, IGI with ZFIN:ZDB-MRPHLNO-080321-2, ZFIN:ZDB-MRPHLNO-100811-3 PMID:20610488; IGI with ZFIN:ZDB-MRPHLNO-080321-2, ZFIN:ZDB-MRPHLNO-100811-3, ZFIN:ZDB-MRPHLNO-100901-1 PMID:20610488
- notch1a (notch receptor 1a): acts upstream of or within, IGI with notch3 PMID:24768892; IGI with notch3, notch1b PMID:24768892; IGI with notch1b PMID:24768892; IMP PMID:24768892
- notch1b (notch receptor 1b): acts upstream of or within, IGI with notch3, notch1a PMID:24768892; IGI with notch1a PMID:24768892
- sulf2a (sulfatase 2a): acts upstream of or within negative effect, IMP PMID:33420239
- tal2 (T-cell acute lymphocytic leukemia 2): acts upstream of or within, IMP PMID:20610488

Further genes annotated to more specific terms (6):
evx1 foxn4 gli1 lhx3 lhx4 prdm12b
